cellular response to laminar fluid shear stress (GO:0071499)
Homo sapiens, miEAA, GO Annotations mature

microRNAs (1):
hsa-miR-126-5p
